GO term: ATP-binding cassette (ABC) transporter complex
Species: Drosophila melanogaster
Database: Gene Ontology annotations
Description: A complex for the transport of metabolites into and out of the cell, typically comprised of four domains; two membrane-associated domains and two ATP-binding domains at the intracellular face of the membrane, that form a central pore through the plasma membrane. Each of the four core domains may be encoded as a separate polypeptide or the domains can be fused in any one of a number of ways into multidomain polypeptides. In Bacteria and Archaebacteria, ABC transporters also include substrate binding proteins to bind substrate external to the cytoplasm and deliver it to the transporter.
Identifier: GO:0043190
Parent terms: is a ATPase dependent transmembrane transport complex; is a plasma membrane protein complex
Aspect: cellular component
Evidence codes: IBA biological aspect of ancestor; IDA direct assay; IEA electronic annotation; ISS sequence or structural similarity

Genes annotated directly (6):
- CG10226 (uncharacterized protein): part of, ISS
- CG11069 (uncharacterized protein): part of, IBA
- Mdr49 (Multi drug resistance 49): part of, ISS
- Mdr50 (Multi drug resistance 50): part of, ISS
- Mdr65 (Multi drug resistance 65): part of, IDA PMID:19295159
- snu (snustorr): part of, IEA
